Organism: Homo sapiens
Source: Harmonizome dataset GO Biological Process Annotations
Set type: biological process
Association: gene-biological process associations from curated gene annotations
Measurement: association by literature curation

Genes (22):
- DHX34 (DExH-box helicase 34)
- PNPT1 (polyribonucleotide nucleotidyltransferase 1)
- POLR2G (RNA polymerase II subunit G)
- CNOT7 (CCR4-NOT transcription complex subunit 7)
- TOB1 (transducer of ERBB2, 1)
- CPEB3 (cytoplasmic polyadenylation element binding protein 3)
- GTPBP1 (GTP binding protein 1)
- ZFP36L2 (ZFP36 like 2 zinc finger CCCH-type)
- BTG2 (BTG anti-proliferation factor 2)
- CNOT8 (CCR4-NOT transcription complex subunit 8)
- ZC3HAV1 (zinc finger CCCH-type containing, antiviral 1)
- AGO2 (argonaute RISC catalytic component 2)
- TNRC6B (trinucleotide repeat containing adaptor 6B)
- ZFP36 (ZFP36 zinc finger CCCH-type)
- SECISBP2 (SECIS binding protein 2)
- NANOS1 (nanos C2HC-type zinc finger 1)
- NBAS (NBAS subunit of NRZ tethering complex)
- NANOS3 (nanos C2HC-type zinc finger 3)
- NANOS2 (nanos C2HC-type zinc finger 2)
- CNOT1 (CCR4-NOT transcription complex subunit 1)
- PABPC1 (poly(A) binding protein cytoplasmic 1)
- TNRC6C (trinucleotide repeat containing adaptor 6C)

Gene list: regulation of mrna catabolic process
Any process that modulates the rate, frequency, or extent of a mRNA catabolic process, the chemical reactions and pathways resulting in the breakdown of RNA, ribonucleic acid, one of the two main type of nucleic acid, consisting of a long, unbranched macromolecule formed from ribonucleotides joined in 3',5'-phosphodiester linkage. (Gene Ontology, GO_0061013)
Link: http://amigo.geneontology.org/amigo/term/GO:0061013
